GO Biological Process Annotations 2015
Organism: Homo sapiens
Source: Harmonizome

DYNLL2 (synaptic target recognition; The process in which a neuronal cell in a multicellular organism interprets signals produced by potential target cells, with which it may form synapses. (Gene Ontology, GO_0008039))
DAB1, HOOK3, STK11, STK25 (golgi localization; Any process in which the Golgi is transported to, and/or maintained in, a specific location within the cell. (Gene Ontology, GO_0051645))
CERS1, MME, PPID (cellular response to uv-a; Any process that results in a change in state or activity of a cell (in terms of movement, secretion, enzyme production, gene expression, etc.) as a result of a UV-A radiation stimulus. UV-A radiation (UV-A light) spans the wavelengths 400 to 500 nm. (Gene Ontology, GO_0071492))
THRA, THRB (female courtship behavior; The behavior of a female, for the purpose of attracting a sexual partner. (Gene Ontology, GO_0008050))
TMED10 (copi-coated vesicle budding; The evagination of a Golgi membrane, resulting in formation of a COPI-coated vesicle. (Gene Ontology, GO_0035964))
AK9, DTYMK (nucleoside monophosphate phosphorylation; The process of introducing one or more phosphate groups into a nucleoside monophosphate to produce a polyphosphorylated nucleoside. (Gene Ontology, GO_0046940))
SOX8, SOX9, WNT4 (renal vesicle induction; Signaling at short range between cells of the ureteric bud terminus and the kidney mesenchyme that positively regulates the formation of the renal vesicle. (Gene Ontology, GO_0072034))
BMP4 (intermediate mesodermal cell differentiation; The process in which a relatively unspecialized cell acquires specialized features of an intermediate mesoderm cell. (Gene Ontology, GO_0048392))
NPM1, TMBIM6 (regulation of endoribonuclease activity; Any process that modulates the rate, frequency or extent of the catalysis of the hydrolysis of ester linkages within ribonucleic acid by creating internal breaks. (Gene Ontology, GO_0060699))
ACAD8, ALDH6A1, HIBADH, HIBCH (valine catabolic process; The chemical reactions and pathways resulting in the breakdown of valine, 2-amino-3-methylbutanoic acid. (Gene Ontology, GO_0006574))
CHRNB2, CXCL12, GDNF, HTR6, NPY2R, PINK1 (positive regulation of dopamine secretion; Any process that activates or increases the frequency, rate or extent of the regulated release of dopamine. (Gene Ontology, GO_0033603))
EP300, FNTA, TADA3 (regulation of tubulin deacetylation; Any process that modulates the frequency, rate or extent of tubulin deacetylation. Tubulin deacetylation is the removal of an acetyl group from a protein amino acid. (Gene Ontology, GO_0090043))
S100A13 (interleukin-1 alpha secretion; The regulated release of interleukin-1 alpha from a cell. (Gene Ontology, GO_0050703))
GAL3ST1, UGCG, UGT8 (glycosylceramide biosynthetic process; The chemical reactions and pathways resulting in the formation of glycosylceramides, any compound formed by the replacement of the glycosidic hydroxyl group of a cyclic form of a monosaccharide (or derivative) by a ceramide group. (Gene Ontology, GO_0046476))
DPYD, DPYS (uracil catabolic process; The chemical reactions and pathways resulting in the breakdown of uracil, 2,4-dioxopyrimidine, one of the pyrimidine bases occurring in RNA, but not in DNA. (Gene Ontology, GO_0006212))
F12, PRCP (kinin cascade; A series of reactions that takes place outside the cell that occur as a result of by-products of tissue damage, including collagen, cartilage, and basement membrane. The ultimate product of the kinin cascade include kallidin and bradykinin, agents known to induce smooth muscle contraction, vasoconstriction, and increased vascular permeability. (Gene Ontology, GO_0002254))
CRH, GJA1, MEF2C, UCN (regulation of behavioral fear response; Any process that modulates the frequency, rate or extent of behavioral fear response. (Gene Ontology, GO_2000822))
PPIA (uncoating of virus; The process by which an incoming virus is disassembled in the host cell to release a replication-competent viral genome. (Gene Ontology, GO_0019061))
IL12RB1, IL23R (interleukin-23-mediated signaling pathway; A series of molecular signals initiated by the binding of interleukin-23 to a receptor on the surface of a cell, and ending with regulation of a downstream cellular process, e.g. transcription. (Gene Ontology, GO_0038155))
MTSS1, PKP2 (adherens junction maintenance; The maintenance of an adherens junction. An adherens junction is a cell junction at which the cytoplasmic face of the plasma membrane is attached to actin filaments. (Gene Ontology, GO_0034334))
DICER1, RGS14 (zygote asymmetric cell division; The division of the zygote into two daughter cells that will adopt developmentally distinct potentials. (Gene Ontology, GO_0010070))
AK9 (tdp phosphorylation; The process of introducing a phosphate group into TDP to produce a TTP. (Gene Ontology, GO_0061571))
SLC4A11 (borate transport; The directed movement of borate into, out of or within a cell, or between cells, by means of some agent such as a transporter or pore. Borate is the anion (BO3)3-; boron is a group 13 element, with properties which are borderline between metals and non-metals. (Gene Ontology, GO_0046713))
HEY2, JAG1, SEC24B, STRA6 (pulmonary artery morphogenesis; The process in which the anatomical structures of the pulmonary artery are generated and organized. The pulmonary artery is the artery that carries blood from the heart to the lungs. (Gene Ontology, GO_0061156))
SPHK2 (sphinganine-1-phosphate biosynthetic process; The chemical reactions and pathways resulting in the formation of sphinganine-1-phosphate, the phosphorylated derivative of D-erythro-2-amino-1,3-octadecanediol. (Gene Ontology, GO_0006669))
CERS1 (response to dithiothreitol; Any process that results in a change in state or activity of a cell or an organism (in terms of movement, secretion, enzyme production, gene expression, etc.) as a result of a dithiothreitol stimulus. (Gene Ontology, GO_0072720))
WNT4 (thymocyte aggregation; The adhesion of one thymocyte (an immature T cell) to one or more other thymocytes via adhesion molecules. (Gene Ontology, GO_0071594))
IL1RN, VRK2, ZNF675 (regulation of interleukin-1-mediated signaling pathway; Any process that modulates the frequency, rate or extent of interleukin-1-mediated signaling pathway. (Gene Ontology, GO_2000659))
DVL1, DVL2, FRZB, VANGL2, WNT5A (convergent extension involved in organogenesis; The morphogenetic process in which an epithelium narrows along one axis and lengthens in a perpendicular axis contribution to the shaping of an organ. (Gene Ontology, GO_0060029))
ALDH6A1, DPYD, DPYS (thymine catabolic process; The chemical reactions and pathways resulting in the breakdown of thymine, 5-methyluracil, one of the two major pyrimidine bases present (as thymidine) in DNA but not found in RNA other than (as ribothymidine) in transfer RNA, where it is a minor base. (Gene Ontology, GO_0006210))
